Organism: Xenopus tropicalis
Source: Alliance of Genome Resources disease annotations
Evidence codes: IEA electronic annotation

Associated genes (8):
- cacna1s (calcium channel, voltage-dependent, L type, alpha 1S subunit): implicated via orthology, IEA based on CACNA1S (Hsa), Cacna1s (Mmu)
- kcne3 (potassium channel, voltage gated subfamily E regulatory beta subunit 3): implicated via orthology, IEA based on KCNE3 (Hsa)
- scn4a (sodium channel, voltage gated, type IV alpha subunit): implicated via orthology, IEA based on SCN4A (Hsa), Scn4a (Mmu)
- scnn1a (sodium channel, non voltage gated 1 alpha subunit): implicated via orthology, IEA based on deg-1 (Cel)
- scnn1b (sodium channel, non voltage gated 1 beta subunit): implicated via orthology, IEA based on deg-1 (Cel)
- scnn1d (sodium channel, non voltage gated 1 delta subunit): implicated via orthology, IEA based on deg-1 (Cel)
- scnn1g (sodium channel, non voltage gated 1 gamma subunit): implicated via orthology, IEA based on deg-1 (Cel)
- tubb1 (tubulin beta 1 class VI): implicated via orthology, IEA based on mec-7 (Cel)

Disease: hypokalemic periodic paralysis
An autosomal dominant familial disorder characterized by recurrent episodes of skeletal muscle weakness associated with falls in serum potassium levels. The condition usually presents in the first or second decade of life with attacks of trunk and leg paresis during sleep or shortly after awakening. Symptoms may persist for hours to days and generally are precipitated by exercise or a meal high in carbohydrates. (Adams et al., Principles of Neurology, 6th ed, p1483)
Identifier: DOID:14452
Synonyms: familial hypokalemic periodic paralysis; familial periodic paralysis; HOKPP; HYPOKPP; HYPOPP; Periodic Paralysis- Hypokalemics
Parent terms: is a familial periodic paralysis
